positive regulation of toll-like receptor signaling pathway
Rattus norvegicus, Gene Ontology annotations

Any process that activates or increases the frequency, rate, or extent of toll-like receptor signaling pathway.

Identifier: GO:0034123
Synonyms: positive regulation of TLR signaling pathway; positive regulation of toll-like receptor signalling pathway
Parent terms: is a regulation of toll-like receptor signaling pathway; is a positive regulation of pattern recognition receptor signaling pathway
Regulates: positively regulates toll-like receptor signaling pathway
Child terms with annotated genes: positive regulation of MyD88-dependent toll-like receptor signaling pathway (1)
Aspect: biological process
Evidence codes: IEA electronic annotation; ISO sequence orthology

Genes annotated directly (4):
- Hsp90b1 (heat shock protein 90 beta family member 1): involved in, IEA; ISO
- Lrch4 (leucine rich repeats and calponin homology domain containing 4): involved in, IEA; ISO
- Gdi1 (GDP dissociation inhibitor 1): involved in, IEA; ISO
- Pik3ap1 (phosphoinositide-3-kinase adaptor protein 1): involved in, ISO

Further genes annotated to more specific terms (1):
Ccdc134
